regulation of eye photoreceptor cell development
Danio rerio, Gene Ontology annotations

Any process that modulates the frequency, rate or extent of eye photoreceptor development.

Identifier: GO:0042478
Synonyms: regulation of eye photoreceptor development
Parent terms: is a regulation of photoreceptor cell differentiation; is a regulation of cell development
Regulates: regulates eye photoreceptor cell development
Aspect: biological process
Evidence codes: IMP mutant phenotype

Genes annotated directly (3):
- bbs2 (Bardet-Biedl syndrome 2): acts upstream of or within, IMP PMID:33324636
- cdh2 (cadherin 2, type 1, N-cadherin (neuronal)): acts upstream of or within, IMP PMID:17070801
- pomt1 (protein-O-mannosyltransferase 1): acts upstream of or within, IMP PMID:38272461
